# transient bullous dermolysis of the newborn

Organism: Xenopus laevis
Source: Alliance of Genome Resources disease annotations
Evidence codes: IEA electronic annotation

An epidermolysis bullosa dystrophica characterized by generalized blistering at birth that usually regresses by 6 to 24 months of age that has material basis in heterozygous, compound heterozygous or homozygous mutation in COL7A1 on chromosome 3p21.31.

Associated genes (2):
- col7a1.L (collagen type VII alpha 1 chain L homeolog): implicated via orthology, IEA based on COL7A1 (Hsa)
- col7a1.S (collagen type VII alpha 1 chain S homeolog): implicated via orthology, IEA based on COL7A1 (Hsa)

Identifier: DOID:0111345
Synonyms: DEB-BDN; DEB, bullous dermolysis of the newborn; dystrophic epidermolysis bullosa, dominant neonatal; dystrophic epidermolysis bullosa, neonatal; epidermolysis bullosa dystrophica, dominant neonatal form; epidermolysis bullosa dystrophica, neonatal form
Parent terms: is a autosomal recessive disease; is a epidermolysis bullosa dystrophica
